Organism: Homo sapiens
Source: Harmonizome dataset GO Biological Process Annotations 2015
Set type: biological process

Genes (12):
AKT1, AKT2, CLU, CXCR4, EPB41L3, FA2H, MYRF, NDRG1, PALS1, PTEN, SH3TC2, SOD1

Set: myelin maintenance
The process of preserving the structure and function of mature myelin. This includes maintaining the compact structure of myelin necessary for its electrical insulating characteristics as well as the structure of non-compact regions such as Schmidt-Lantermann clefts and paranodal loops. This does not include processes responsible for maintaining the nodes of Ranvier, which are not part of the myelin sheath. (Gene Ontology, GO_0043217)
Link: http://amigo.geneontology.org/amigo/term/GO:0043217
